mmu-miR-302b-3p
Mus musculus, RegNetwork

Targets (768):
Stk38l, Atp2b2, Tob2, Mfn2, Zdhhc17, Abhd3, Ppargc1a, Lrp2, Rora, Ncoa7, Itgb8, Hapstr1, Prrx1, Ttc39a, Zbtb37, Itgb4, Olfm3, Adam9, Sipa1l3, Eloa, Lhx6, Zbtb18, Rnf6, Inhbb, Wdr37,
Mapk9, Fam168b, A230051N06Rik, Ythdf3, Kmt2e, Irak2, Camta1, Kif26b, Triap1, Ccnd1, Ankrd44, Zfp362, Nsd3, Wdr7, Pgbd5, Neurod1, Wnt9b, Mier3, Lama3, Rasa2, Eif4e2, Bcl11a, Capn13, Dnaja2, Ryr2,
Zkscan1, Ube3a, Slc4a8, St8sia3, Gigyf1, Tlcd3a, Ank2, Hif1an, Fyco1, Golga1, Ip6k1, Irf9, Rsrc2, Neo1, Rps6ka1, Kbtbd8, Plekha3, D830039M14Rik, Lgi1, Uevld, Rsbn1, Rb1cc1, Mex3a, Fam168a, Zfp68,
Hnrnpul2, Rnf40, Opcml, Tmem64, Osbpl8, Irf2bp2, Cyria, Procr, Crk, Csrp2, Ino80, Cadm2, C87436, Smad2, Polq, Camk2n1, Nek9, Slc38a2, Enkd1, Pttg1, Exoc4, Cnot6l, Pramel25, Il6st, Agr2,
Srsf12, Zc3h6, Ect2, F3, Fbxo11, Sass6, Slc20a2, Lefty2, Scn5a, Lrp4, Oprm1, Lbp, Pax6, Lhx8, Zfp661, Asb8, Agps, Nrarp, Drd1, Zfhx4, Lif, Pcca, Rragc, Acer3, Alx4,
Ubr3, Lcorl, Ptpn21, Skor1, Myt1l, Hmbox1, Usp42, Mbnl3, Suv39h1, Sdc1, Slc40a1, Hesx1, Asf1b, Kat2b, Clock, Ralgds, Ccdc7b, Rhod, Ms4a4b, Tmem260, Efnb2, Dynlt2b, Rab11fip1, Zmpste24, Fam117a,
Phf7, Twf1, Npas3, Zfp518a, Mnt, Nudt3, Dnajc27, Atp2c1, Cdk19, Rnf216, Fancl, Olfml3, Foxj3, Cdkn1a, Gabpb1, Ankrd33b, Hells, 4930519G04Rik, Col17a1, Krt222, Nelfe, Celf2, Mga, Bcl6, Zbtb43,
Capza1, Zfp91, Ppp6c, Kdm1b, Ppp1r3e, Irf2, Cep152, Far2, Zfx, Det1, Lefty1, Cpeb1, Ube2w, Impact, Slitrk6, Retreg3, Cirbp, Sik1, Angel2, Sp3, Relch, Crot, Nova1, Ube2q2, Pou2f1,
Rabep1, Mid2, Prdm16, Epha5, Gpx7, Ccnj, Bclaf1, Zbtb44, Ube2j1, Ngrn, Trappc8, Kmt2c, Dhx40, Pvt1, Mtf1, Pcdhac2, Papola, Mycn, Ubxn2b, Gpr146, Dlg2, Med12l, Slc2a4, Eif4b, Lrp2bp,
Prr16, Wdr1, Rell1, Rad23b, Zbtb5, Adam17, Snw1, Tle4, Slc6a15, Ldoc1, Napepld, Nsmce2, Lin7a, Rab6a, Ss18l1, Kif3b, Rpia, Bcl2l11, Rbbp7, Trim66, Aak1, Prlr, Csmd3, Ulk1, Tnfaip1,
Zfp148, Tal1, Arhgef9, Zmynd8, Elf4, Dlx6, Bahd1, Dmtf1, Kdm2a, Rab22a, Gm7334, Tox3, Ube2b, Rtn1, Oxr1, Reps2, Rnf150, Ctxn3, Neurod6, Ubn2, Hbp1, Steep1, Foxj2, Arhgef17, Cdca7,
Prdm4, Kcna1, Slc49a4, Hlf, Cdk2, Zpld1, Nfib, Pcnx1, Ptpra, Ankrd13c, Epc1, Arl4c, Trp53inp2, Dcaf6, Tfg, Kmt2a, Flt1, Mefv, Vldlr, Ift88, Nhsl3, Naa20, Bcl11b, C9orf72, Tanc2,
Fbxl4, Myl6b, Mknk2, Mylk, App, Slc25a27, Abca1, Fgf10, Zbtb9, Elac1, Mmp23, Mecp2, Reep3, Zfp46, Sbno1, Ear6, Lrit1, Ddias, Upp2, Elavl2, Parp1, Clip4, Rnase2a, Cfl2, Med13l,
Kat6a, Zfp385a, Syde1, Nol4, Ccnd2, Rhoc, Dpp8, Tbc1d8b, Agfg2, St3gal1, Znfx1, BC013529, Rgl1, Prim1, Tapt1, Pbx3, Bambi, Phactr4, Schip1, Dcaf7, Rassf6, Rnf20, Sfmbt2, Zfp704, Snx12,
Zfp827, Crebrf, Anapc16, Ccdc81, Ddhd1, Kremen1, Rbm33, Crem, Ms4a13, Taok2, AW146154, Shc4, Dpp3, Nr2c1, Arhgef18, Lin52, Rapgefl1, Itfg1, Zbtb20, Mxi1, Col23a1, Phyhipl, Arnt2, Ssx2ip, Ankrd17,
Atg7, Vim, Uap1, Fgf15, Metap1, Qser1, Eppin, Fbxo41, Phlpp2, Tet3, Eml6, 6430571L13Rik, Terf2, Cnot1, Fbxo10, Epha7, Hivep2, Parp8, Arhgef40, Tbr1, Rictor, Peak1, Ptchd1, Mkrn1, Pramel26,
Rabgap1, C1galt1, Josd1, Usp15, Tesk2, Nfatc3, E2f5, Ocrl, Zfp697, Zfp711, H3f3a, Ddx52, Tusc2, Ctsa, Arhgap24, Pdcd1, Syap1, Ubfd1, Mims1, Pkn2, Hdx, Tcf20, Lypd6, Tshz3, Cdh2,
Slc6a9, Trhde, Pramel5, Letmd1, Ate1, Ednrb, Slc22a23, Mterf4, Ak2, Tet2, Dyrk2, Ptprd, Plxnc1, St8sia2, Dll4, Parg, Dcc, Hddc3, Cc2d1a, Pcdha10, Lamp2, Fut4, Osbpl5, Zfp608, Ppp3r1,
Tiam1, Zbtb4, Calm1, Dennd5b, Lmo3, Smarcc2, Akap6, Klhl18, Mfap3l, Zbtb11, Pfn2, Lclat1, Fmr1, Pogk, Son, Elovl6, Frmd5, Rtn4, Pank3, Abhd16a, Trpv6, Aff4, Rhov, Hic2, Coq10b,
Dcun1d1, Cntn2, Pcdha12, Yod1, Slc16a12, Nfya, Gpc6, Marchf8, Igf2bp1, Hsd3b4, Ash1l, Lzic, Trp63, Marchf5, Smchd1, Dctn4, Ssh3, Mbnl2, Nr2f2, Mmgt1, Zfp367, Nr2c2, Spop, R3hdm1, Zfp420,
E2f2, Phf6, Rgmb, Zbtb47, Synpr, Ankrd12, Dazap2, Zdhhc9, Mbnl1, Ikzf2, Cd226, Rubcn, Jpt1, Hip1, Dusp2, BC004004, Necap1, Tesk1, R3hdm2, Cyb561d1, Atf6b, Cnga2, Anapc5, Dcp2, Sh3tc2,
Pan3, Pcdhac1, Qtman, Znrf3, Fbxl3, Tiparp, Cyfip2, Trir, Kif1b, Esr1, Map1b, Eri1, Srsf10, Mark1, Tnks2, Trps1, Runx1, Polr3g, Map3k14, Clic4, Wee1, Rbbp6, Zic3, Plagl2, Mtus1,
Bcl2a1d, Frmd4a, Llgl1, Usp46, Olig2, Mxd3, Pdc, Rc3h2, Plekhm1, Zfta, Map3k1, Brms1l, Acbd5, Rock2, Opn5, Glce, Glod4, Erfe, Tmem248, Pak5, Ralgapa1, Asap1, Cfap58, Ky, Magi3,
Ufc1, Synj2, Zfyve26, Mcl1, Pus3, Lrrc72, Tmub2, Capzb, Dpysl5, Slc24a2, Fam219b, Lcor, Nlrp5, Rnf38, BC037034, Unk, Arx, Fam220a, Ypel2, Ralgps1, Skida1, Btg1, Hnrnpf, Gpr63, Fgd5,
Snx8, Elk4, AI987944, Sar1b, Miso1, Gpr158, Cacul1, Zmynd11, Rorb, Arid4b, Otud4, Lats2, Ddah2, Cox18, Fgd4, Dkk1, Arih1, Rsbn1l, Alkbh5, Ube2r2, Pou6f1, Snrk, Snx5, Rbl1, Gpr150,
Mtmr4, Arhgap30, Pard3, Luc7l2, Rpp30, Tslp, Ppp1r9a, Scimp, Abca5, Wdr45, Slain2, Rab11fip5, Ywhaz, Tor1b, Cbx1, Rgma, Pcdha9, Bcl2a1a, Map3k11, Unkl, Atxn1, Prdm8, Atad2, Kpna2, Htr2a,
Marchf11, Arid4a, Tfap4, Mbd2, Asxl2, Ttc24, Fndc3a, Bcl2a1b, Ormdl3, Pak3, Cacnb3, Etv1, Relb, Mink1, Mef2c, Vezt, Txnip, Sucla2, Pld2, Lmx1a, Thoc7, Caprin2, Trp53inp1, Zdhhc20, Nufip2,
E2f7, Zbtb41, Sez6l, Clcn4, Hs2st1, Sec61a2, Asf1a, Nol7, Fndc3b, Pcdha11, Fam13c, Cdc27, Pip4k2a, Aebp2, Zfpm2, Taok1, Zfp526, Cipc, Kmt5b, Gnal, Mpc1, Rab11a, Exoc5, Uchl1, Gprc5d,
Epha2, Derl2, Srcin1, Snx30, Cmss1, Myrf, Trib1, Ikbkg, Ubl7, Arhgef4, Hnrnph3, Zfp952, Rnps1, Prrg1, Tardbp, Pxylp1, Tex14, Tgfbr2, Tnfrsf12a, Washc3, Mmp24, Mtmr3, Cds2, Mllt6, Pak2,
Dgke, Usp24, Cdh13, Ltap1, Vegfa, Prkd1, Zfp800, Adamts18, Tmod2, Setbp1, Tnrc6c, Ankrd13b, Nfia, Grhl2, Ezh1, Med1, Tox, Pik3r3, Ddhd2, Cavin3, Bola3, Jazf1, Vsx1, Ankrd52, Foxf2,
Lrp8, Rassf2, Cxadr, Taf12, Slc16a9, Klhl7, Rragd, Msl1, Cox8c, Mef2a, Larp4, Tnrc6b, Phf2, Mrps25, Ostm1, Ano6, Zbtb7a, Crtc2
